Organism: Homo sapiens
Source: ChEA3 tissue library, breast
Content: genes co-expressed with the factor in samples of this tissue

Co-expressed genes (300):
GOLM2P1, CLK4, DNM1P49, RP11-431K24.2, RP11-451O13.1, OR10A2, RP11-435I10.6, RP11-467J12.2, MTCO3P41, RGP1, AC114755.4, RP11-350G8.4, AC009500.2, OR7E1P, RP11-335E14.1, OR4F1P, RP11-241I20.1, RP11-347C12.8, RP11-260N14.1, SIGLEC18P, CSPG4P5, RP13-34L8.7, YWHABP1, IFNNP, SUB1P2,
RADIL, FEN1P1, LMAN1L, RP11-810P12.1, RP11-645C24.4, TRBV22-1, AC138647.1, AC012362.3, ZNF256, ST13P5, OR52P2P, CTC-431G16.3, RP11-2L13.1, ALG1L13P, OR7E15P, CTD-2197M16.1, RP11-57A19.4, HLA-DPA3, TUBB2B, MARK2P13, PPIAP19, DDX18P6, GFY, HMGB3P19, PCNAP1,
AL022344.2, MTATP6P21, PGA4, SNRPGP3, RP11-126F18.2, CHCHD4P3, OR9I2P, WFDC13, RP5-965K10.3, RP11-146P2.1, RPL26P34, RP11-471B18.1, MTCO3P35, OR2L3, RP11-121C6.4, RPSAP17, CEACAMP11, BIN1, CYP4A26P, PANX3, LL22NC03-84E4.13, HNRNPCL3, RYR1, NRBF2P4, RP3-384D21.2,
ZNF426, NOS2P1, KLF17P2, DUSP5P2, RPL21P112, AC013442.1, CYP4F24P, RP11-547L9.1, AP000436.4, RP11-353J17.3, TRIM50, IGHVII-26-2, RPL29P30, GSTM4, KCNQ2, DUX4L7, RPL22P19, CHRND, IGLV3-26, CUL1P1, IGLV3-13, WBP1LP10, RP11-19P22.6, PDE6C, ENPP7P13,
OR5D16, RP11-560L11.1, MTATP6P22, FAM86B3P, BANF2, CHCHD2P5, CTD-2007F2.1, RPS6P23, SCP2D1, MIOXP1, RP11-407N8.4, USP17L27, USP17L28, USP17L29, USP17L30, CNOT4P1, TIMM21, FOXN3P1, RP11-822E23.4, CST11, KRT8P13, RP13-75G22.1, OTOL1, RPS2P2, FTLP5,
RP11-666O2.1, RP11-325P15.1, FBXO31, RPL31P47, RP11-822E23.5, PGA3, USP17L24, USP17L25, USP17L26, BSNDP4, RP11-378I6.2, RLBP1, CH17-8C20.4, OR2N1P, RP11-643N23.1, DEFB107A, ADAM6, RP11-885B4.2, PIGZ, FSCB, HIPK4, RP11-736K12.1, TTLL2, RP5-1053E7.3, OR5B19P,
RP11-174F8.1, OR10AC1, RP11-1114A5.6, RP11-72M10.8, TPTE2P3, RP11-697E2.12, PGLYRP4, OR7E105P, TMEM114, RP11-347J14.4, CH17-333M13.1, AC026369.1, DUX4L20, DUX4L22, DUX4L23, DUX4L24, LHX3, RP11-462H3.2, RP11-395M19.1, NELFA, RPSAP62, RP11-274J7.3, ISCU, IFNL4P1, RP11-153M7.1,
SLC16A1P1, KRT18P2, CTD-2206N4.4, OR11H6, FAM90A17, HS3ST6, CYP3A51P, TAS2R5, RASSF5, GFRA4, KIF2B, DEFB107B, KIAA1755, ZNF557, RP11-1109M24.15, RP11-19P22.2, MTND6P6, RP11-51L5.4, TAS2R42, HNRNPA1P17, GS1-111G14.1, TATDN3, RPL4P1, RP11-810K23.6, OR4X2,
ZNF454, HTR1D, FOXN4, NAALADL1, OR4N1P, MTND5P25, CD5, ZNF707, NUBP1, IGHVIII-26-1, WFDC10A, NPAS1, LEUTX, UBTFL1, OR4C12, RP1-43O17.2, GJB3, AC079776.4, NPAP1P2, OR52E6, RPSAP63, OR4K14, RP11-16O13.1, CEACAMP10, TLX1,
DSTNP2, COQ8A, HAUS4P1, ZPR1P1, POMGNT2, AP000654.5, RP11-420A21.1, TRIM34, AC092642.1, MRPS18AP1, CYP3A7-CYP3A51P, AC006466.5, RP13-580B18.1, SPNS2, TACR3, HSD11B2, SULT4A1, KCNJ9, AC012454.4, RNF112, LRTM2, CSPG4P4Y, RP11-15B24.3, CSPG4P3Y, FKBP6,
AC005682.6, UNCX, MTCO3P45, RFPL4AP1, SLC2A7, YIPF5, OR4A16, KCNS2, KRTAP10-7, TPK1, AC005351.1, ZNF230, DNM1P34, OR10A7, MLIP, STK11IP, C1QL2, RP11-15J10.8, RPL13AP17, GDF3, RP11-443I9.1, CH17-164J11.1, RP11-627D16.2, RP11-267N12.2, SPN,
PPATP1, RP11-566K19.5, SFTPB, TMPRSS11BNL, ARL2BPP3, HHIPL1, ATP5MC1P6, RP5-828K20.1, LRRC37A7P, GSC, VRTN, RP11-104C4.2, RP11-257I8.1, SPRR4, ATP6V0D1, IL22, RPS6P7, ARNT2, ELOA2, GOLGA8R, ZNF81, REC114, MTND5P16, IFT20, MCIDAS

Transcription factor: ZNF343 (zinc finger protein 343)
